Compound: (E/Z)-TG003
Species: Homo sapiens
Database: Probes & Drugs

Targets (16):
- AMPC: biochemical pActivity 4.5
- APOBEC3A (apolipoprotein B mRNA editing enzyme catalytic subunit 3A): biochemical pActivity 5.57
- APOBEC3G (apolipoprotein B mRNA editing enzyme catalytic subunit 3G): biochemical pActivity 5.54
- CLK1 (CDC like kinase 1): biochemical pActivity 7.12; cellular pActivity 6.68
- CLK3 (CDC like kinase 3): biochemical pActivity 5.28
- CSNK1D (casein kinase 1 delta): biochemical pActivity 7.0
- CSNK1E (casein kinase 1 epsilon): biochemical pActivity 7.0
- CSNK1G2 (casein kinase 1 gamma 2): biochemical pActivity 7.0
- CSNK1G3 (casein kinase 1 gamma 3): biochemical pActivity 7.0
- DYRK1A (dual specificity tyrosine phosphorylation regulated kinase 1A): biochemical pActivity 7.0
- DYRK1B (dual specificity tyrosine phosphorylation regulated kinase 1B): biochemical pActivity 7.0
- GAA (alpha glucosidase): biochemical pActivity 4.95
- HSD17B10 (hydroxysteroid 17-beta dehydrogenase 10): biochemical pActivity 4.6
- MAP3K19 (mitogen-activated protein kinase kinase kinase 19): biochemical pActivity 7.0
- PIM1 (Pim-1 proto-oncogene, serine/threonine kinase): biochemical pActivity 7.0
- PIM3 (Pim-3 proto-oncogene, serine/threonine kinase): biochemical pActivity 7.0
